r7 part of the posteroventral cochlear nucleus
Mus musculus (genes given as human orthologs), Harmonizome dataset Allen Brain Atlas Adult Mouse Brain Tissue Gene Expression Profiles

Set type: tissue
Association: gene-tissue associations by differential expression of gene across tissues
Measurement: gene expression by in situ hybridization

High expression (1645):
C16orf46, PIGP, FLI1, UBE2V1, ZDHHC9, DNAJB9, CTC1, TKTL1, FAM110C, TUT7, CORO2A, IL21, TGFB1, SIGLEC1, ENTR1, ZNF658, CCP110, EXOSC2, EDA2R, VAMP8, IL6, ZNF668, DHX40, GOLGA1, SCARF1,
DDOST, SCAMP4, LYZ, YRDC, CAD, MRPL18, HPDL, CDNF, ELK4, MTARC2, TEAD1, DPPA5, ATP5PD, TMEM101, PKD2, PRSS33, OLIG2, OR9Q1, ADRB2, RNF185, CXCR3, CHCHD6, MMS19, ACOX2, LYPD6B,
LPAR3, ACOT12, NFKBIZ, SLC75A1, PARP16, CPS1, ALDH6A1, IRF1, ROBO4, LYPD3, MTUS2, HABP2, TLX1, KRT7, DSG1, FAM111A, EFEMP2, POLE2, ERCC3, PREP, AKR1D1, HRAS, LMNB1, HOXD8, SSPOP,
EPCIP, TRIM71, STEAP4, SEPTIN5, MSH4, MAP3K8, NEK2, FCMR, TCAF2, MYO1C, REG3A, ABHD17C, ANAPC1, GSTM5, PATE2, CYBA, TSG101, MDK, GIMAP8, C1QA, UPF1, CD2, MYO1D, PP2D1, CNOT2,
TBC1D9, CCND3, SKAP1, MTHFD1L, TFAM, R3HCC1L, SMYD4, NCR1, LRRC39, TAX1BP3, MAN2B1, S100A3, OR51S1, CCAR2, ITIH2, CEP70, ENG, MXD3, GRB7, OR11L1, ADAT2, ZZEF1, ETV2, MRC2, WDR91,
MNS1, LOC646862, FOXD1, GTF2E2, HGH1, ERAP1, SEC61G, PDLIM4, MRPL1, SDS, MMP28, BBS9, ZFP42, FNTB, EML4, METTL4, HIP1, TRIOBP, KMT5C, MCOLN2, CLHC1, MED23, POLR3G, CFAP91, POC1A,
TBATA, SSRP1, ZFP28, TIMM17A, DTYMK, SPIDR, PLIN4, KLHL21, KPTN, CFAP54, RIGI, TCL1A, PIPOX, SPIB, MNMIP1, ZSWIM7, MTREX, UPP1, COIL, DNASE1L1, PRSS58, FST, MARCHF8, AREG, EDARADD,
MRPS10, TINAGL1, RIMOC1, TRPC7, TCP11X2, ERI2, CCDC137, CFAP97, MOB1B, MLLT1, KANK2, BAX, MIPOL1, FRMPD1, TUSC1, NGDN, CLMP, CPSF3, ANKMY2, THYN1, CYP1A2, XRCC2, MGP, CLEC6A, LIF,
ESPNL, PPM1G, MARCHF3, H1-8, GPX8, C1S, ATAD2B, SLC27A1, MMUT, PDHA1, IFT52, UTP4, HOXB2, ZNF383, YIPF3, BGN, MCM5, FABP12, ADAM17, AGPAT2, TBC1D10A, DDX3Y, FETUB, LRG1, GPR137,
PKN2, IFNAR1, UACA, DCAF4, LOC81691, CTSE, RCBTB1, ESM1, IAPP, CLNK, BRF1, GDF7, WDHD1, CNOT8, ZC3H12B, NDP, MMP19, TLR1, ZSWIM3, KRT26, KLRD1, MCAT, NME3, FCGR2B, SCX,
GLE1, HMGCS2, INTS1, TSPO, ALPK1, PLEKHG6, MPPE1, IGF2BP2, SH2D1A, TBC1D16, TNFSF13, IL6ST, IGF2BP3, TRAF5, ESS2, NIBAN2, SLCO4A1, INIP, CD7, PIK3C2B, SFRP1, CYP2C8, LOC152586, TRAPPC2, NDST1,
LRRK2, IQUB, DHX34, INPP1, DUS2, NPAS4, ITM2A, PIGL, LRMDA, PRDM9, SNX18, SAA2-SAA4, SH3BP5, HOXA9, NUMA1, PIR, PITX3, GOSR1, HELB, MRPS22, EFEMP1, INPPL1, NDRG1, STX18, SSUH2,
OSR1, ACE2, PLAAT5, GJB6, CCR4, YWHAQ, ANKUB1, MCOLN3, ABCD4, HS6ST1, ARMC12, PPARG, NRTN, PCDHB5, ACTA2, WLS, SLC5A6, NUDT9, OLFML1, FAM89A, SMARCE1, RAB2B, LIMK2, DHTKD1, FOXR2,
MFAP4, NABP1, ZHX1, NNMT, HADHA, RHOBTB3, REX1BD, GZMH, NDUFB2, HNF4A, CYP4F22, CCN5, TIMD4, MITD1, ABCC1, ZNF25, BRD2, CCDC174, THBD, SEH1L, NXNL1, FREM1, AHCYL1, NCAPH, INTS2,
PHKB, EIF3G, ZNF691, ADAD2, ZC4H2, CCDC54, SFXN4, CRTAP, NAT2, SIRT5, RTEL1, LDOC1, BST1, UBE2A, ALKBH3, PABIR1, CFL1, RAPGEF3, TRMO, ENPP6, GCC2, NLRP10, HOXC5, KIF5B, GTF2F2,
MMP8, ENTPD5, CARNS1, DNTTIP1, PRRX1, FSTL3, EIPR1, CCDC13, OARD1, TSSK1B, CHLSN, TMEM237, HAX1, GPR61, HMX2, TRAF2, C18orf54, SYDE1, FBXO31, SLC46A1, TNFRSF12A, GSN, SETD7, PRKRA, FMO5,
CYB561D2, NELL1, CFB, FAM216B, ATMIN, MISO1, TMPRSS12, CYP4A22, GTSF1L, BDH2, TRAF3IP2, STK4, NANS, ZDHHC16, INO80C, TRIB2, SMPD1, SLC31A2, CFAP65, MIGA1, ETFRF1, HES6, CHRAC1, RNPEPL1, ITGAL,
ORC3, CREB5, CCNO, ETS1, CCR9, CCR5, DGKK, DEPDC1, CGRRF1, EPHX4, KRIT1, MTA3, CTNNAL1, SNAP29, CFAP57, LYAR, JAML, ASPHD2, NAT1, SOSTDC1, RAB3IL1, P2RY12, CPNE2, HPS6, ADAMTS1,
RELA, PPIB, GGACT, VPS16, STXBP4, ZBTB35, BEND5, UBAP1, RASIP1, PSAT1, IFT88, RAD1, SLC22A25, GLUL, FBLN5, PTGIR, H2BC10, CASQ1, STRA6, MRRF, CASP9, PCDHGB7, TAX1BP1, TBCCD1, FIMP1,
TMOD4, NXNL2, RHOT2, LPAR2, PHRF1, FAM161A, SLC35G1, PRXL2A, YBX3, ZNF502, ADAMTSL5, OR6B1, NOL8, AK3, PPFIBP2, UCP2, KLHDC3, ADCY10, ATP6V1B1, HIC1, HEPH, MED4, MRGPRF, IL1R2, PDK4,
SGK1, CD82, TSR2, ANKMY1, TALDO1, TMEM126B, ALDH9A1, SLC16A4, MSS51, MRPL33, AGPAT4, SPACA9, ADA, RGMB, ZNF764, KDM8, SATB1, EFCAB14, ACADSB, IMPG2, RGCC, PCDHGB2, HECA, CD320, REXO2,
MZT2A, TNFRSF1A, ATF7IP2, CLEC12A, ACKR4, PRRG3, PYGO2, USPL1, ENPP5, GUCY2D, EDNRA, ZBTB48, RIN3, EAF1, P2RX7, ADAM12, USB1, FZD2, PRR32, PROZ, GPR84, PIK3R1, BCL9L, ZKSCAN8, GCA,
LMX1B, PPP2R1A, ASB5, MRPL49, STAG1, ROM1, CFAP206, PSKH1, HARS2, RETREG3, OAS3, LAT2, SULF1, ALKBH1, STIM1, ALS2CL, EPHX1, BCL2A1, TARBP2, NEO1, NCF2, APOA2, SKA2, ABCC10, ACAA2,
HGSNAT, LCP1, CHST15, S1PR2, NUDT1, PHOX2B, RANBP10, RNASEH2A, PARD6B, RAB29, MORC4, CAPNS1, SERPINB13, ANKAR, PRLHR, LAMC1, TRAM1L1, OLFML2B, WSCD1, EIF4A3, SOAT1, PARVA, WDR36, RBKS, MYO1H,
CD300E, RHOD, PROSER1, SH2B1, PAPOLA, C16orf90, OSBPL11, TMEM218, TCP11L1, TGM5, RBFA, ZFYVE1, PHPT1, FNDC3B, SLC9A1, HDHD2, EPAS1, EPHA10, PDZK1, KDELR2, ARMH1, MTRR, HMGCL, ADAMTS4, ADORA2B,
SACK1A, GATM, GCM1, DSG3, IGFBP7, NFKBIE, IKBIP, HDAC5, FTCD, SBSN, BCO1, SERPINA6, CHID1, DET1, SMIM24, LAMB2, TMEM147, P4HB, CCHCR1, DAZ2, C5AR2, PIN1, GP1BA, KDM3B, PAG1,
HEATR3, PFDN1, CBLIF, TPCN1, PGPEP1, STIL, SVEP1, MEF2B, MSX1, CLIC1, SPRR1A, LGALS3BP, S100A16, SLC35B2, NOL10, DAAM2, PRCC, ACTRT2, RHOG, CLEC14A, ERLEC1, POMC, VWA1, SLC4A5, CFAP96,
CCDC198, MRPL27, SLC28A1, MXRA8, UTP11, CCR1, FOXH1, STEAP1, KLF8, CCT8, PCDHGB6, RPS19BP1, ABCA4, GSTO1, EVI2B, INO80, SELENOS, PLAAT3, SMG9, HCAR1, TRPM2, NHLRC2, ITGB3BP, OGFOD2, CD74,
CIMIP6, UBAC1, TMEM181, ATAD2, MRPS5, CLTB, CIMAP1D, FADS2, IRAK1, PLPPR1, IL1R1, TSSK3, STON1, OR1N2, THBS1, BMPR1A, HNRNPF, MAPK1IP1L, ABHD3, MMP11, KLHDC7A, KRT84, CSNK1G2, TIPIN, GLTP,
CDC34, TMEM100, SOD3, FBXW9, PDGFB, ATP5F1C, FBN1, PIGM, AGA, NCKAP1L, LEPR, SELENOP, MIXL1, H1-2, ABHD2, C8orf82, FKBP14, CILK1, ST6GALNAC4, HOXC4, PSENEN, ELK3, TRIM25, MAP3K6, RAP2C,
C15orf40, RGS11, EGFL6, STARD13, PEMT, NUFIP1, SPINDOC, ARID3A, RBM8A, PLD2, TAS2R39, SERPINB1, SPAG6, FABP4, FKBP9, ARHGEF2, S1PR4, PDGFA, PRPS1L1, CCDC106, MED1, KRT23, BUB1, CAPG, CDK5RAP2,
WDR55, TMEM176A, CCR6, CLDN11, ACTR6, TLN1, CYTL1, DEPDC5, RRP36, DNAAF11, SMAD7, IL24, VILL, AGBL5, PCOLCE, MIEF1, SF3B5, ACE, MRPL40, RASGRP4, IFITM3, SH2D3C, CALML4, DAZAP2, OTX2,
CITED1, CYP4F8, NDC80, P2RX5, PRADC1, PHF23, SERPINI2, LRP5, LZTS2, SEPTIN12, GPR119, NACA, MS4A1, ANLN, TRIM6-TRIM34, NDE1, ALOXE3, SLMAP, SLC12A2, TLK1, GLUD1, SLC35D3, DRC7, PHGDH, WDR5B,
STK39, ATP6AP2, CENPF, TBC1D1, BLVRB, FXYD5, OR52J3, NME8, GPR150, FOXO4, KIAA1191, MIDEAS, TEX12, CYP27A1, FAM180A, C8B, ENPP2, QRFPR, BMP6, GNAT3, AS3MT, TMEFF1, IMPA2, NTMT1, CD81,
F9, GAS2, NEU1, OR13D1, KLHL12, ARHGDIB, PFN2, RUNX3, ADAT1, AOX1, HP, TCAP, ADGRA2, SP110, CLDN18, ZFP37, KDM5C, UBL5, SHCBP1L, PPCS, FAF1, MROH7, OMA1, NAA40, MPHOSPH10,
EVA1B, DNAJC19, QPRT, DDX54, SEMA3B, MARCHF5, NFATC1, FBN2, PCYT2, HSF2, CYB561A3, COQ8A, IGFBP3, NDST2, SPAG1, TMEM144, DENND2B, SCPEP1, TRAPPC2L, GLIS3, PABPN1L, CES3, TSEN54, FAM162A, STAT4,
USH1C, ACER1, AGMO, OPTN, GALK1, CEP85, PMP22, LMO4, MOB3B, RABEP2, E2F6, MMP20, CABLES2, PKIG, AMPD3, RAG1, RAI1, PTAFR, BPIFB4, SEC11C, SGK2, SREBF1, OR5J2, DQX1, SHISA4,
FOLR1, PPP1R9A, KCNJ13, CYYR1, NT5C3A, HOXD3, MS4A3, ELOVL4, GUCA1B, TGFB3, CAVIN2, XKR8, CIDEB, MRGPRX3, TRAK2, UBE2T, GPT, ZNF865, ATP2C1, LDAF1, XRCC6, IFT74, SSTR3, LEPROTL1, NAA10,
NUDT12, PRRG2, EFHD1, NMD3, CA3, UBE2M, FGF9, NUDT4, UBE2W, TMEM26, UBE4A, XPA, ARHGEF12, ATP5MK, TNMD, DPY19L4, PDCD11, ETNK2, SNED1, NDUFB9, OR2T1, MRPS18B, IQCH, SHMT1, ALPL,
PHLDA2, CYTIP, UVRAG, EMB, BEST2, TRPV4, FKBP7, POP4, AK8, ENOX2, EYA1, CEP57, CD200R1, BRMS1L, HLF, MMP15, SH3RF1, FSD2, SDSL, ANKLE1, RNF138, TTC21A, CBY1, TMLHE, STX19,
HSPG2, UBQLN1, TP53BP2, ALOX5AP, PRKD3, OTOP2, SLC25A20, PDSS1, OSM, HTR3B, TIMP3, MYSM1, RNASEH2C, COMMD5, CTSC, SPATA19, LAPTM4B, EGR4, CHRNE, RPS27L, ARHGAP45, FGFR2, KMT2A, IQCF1, KYAT3,
CTNND1, PLSCR4, OASL, MYO7A, PLEKHG3, FCGRT, ANGPT2, UBE2D2, COX14, ERMAP, SLC39A4, RMI1, ADGRF3, OSER1, LAD1, NECTIN2, TOM1L2, SUSD1, GBP7, GNG3, LIAT1, RABEPK, HSPB6, NOTCH2, CNOT1,
CNTN5, REC8, IFT27, SYT13, ZNF277, RPF1, SFRP4, TVP23A, SYCP1, GAS6, KCTD15, COL1A1, CD14, TADA2A, HTT, TSPAN2, PLEKHM1, GTF2B, ABCB7, SNTA1, LCA5L, MAPK13, CTSK, CLDN6, CSRNP2,
SPAG7, FAM228B, CHPF2, RASSF8, B2M, IL10RA, REEP4, NADSYN1, COASY, WASHC4, CCRL2, STK3, TSPAN8, RPL5, C3orf62, PSAP, ZNF567, YARS1, SPEF1, MAP7, PACS2, CYS1, METRNL, ZNF18, MRPL58,
HLCS, ARMH4, SVOPL, PLEKHH1, SLC2A2, FBXL21P, KIAA1328, VTA1, ENKD1, LYSMD4, WFDC2, ATP6V0A4, DCLRE1A, TMPRSS6, ZAP70, C1RL, CALHM4, TMEM108, MLLT10, GMFB, APAF1, ADGRA3, IGFBPL1, IZUMO3, TNFSF12,
PCDHGB4, USP25, ERLIN2, CCL20, NCSTN, CD302, SLC19A1, ID1, MTARC1, WFDC1, C16orf96, PHLDB2, WNT16, MATCAP1, MAGEB1, B3GNT2, ZNF488, TTYH2, PIGV, TOMM40L, NYX, EIF5B, C3AR1, TMC1, OR7A17,
CRB2, RINL, SLC35D2, OR51T1, SULT1C2, PLK1, TEKT4, FGB, ELOVL3, UNC13C, ECHDC1, INHBE, ZNG1A, SLC26A2, OR6K2, ENTPD2, F2, EPHB3, HNRNPH2, CMTM5, SF3A1, MAP3K2, SYPL1, CACNA1C, FOXI2,
PDPN, RBP1, CCPG1, IGSF6, EPN3, GPR68, PSMD4, SCIN, PRSS23, COX10, QKI, PI4K2B, EIF2B4, GNAS, ADAM29, PRLR, PNLIPRP1, MAPKAPK2, PLK3, PLA2G4D, OTOP1, FNTA, FCER2, CLYBL, CHIA,
CDH17, GFAP, RNASE11, ICE2, C12orf60, TOR3A, ZNF358, LIPE, ADGRG4, PSD2, AQP1, ITGB7, CBLC, HYAL3, STX17, SEMA3D, RNF13, DRAM2, LRRC26, CCDC157, CLCA1, RHOB, CD164, HPGD, MTA1,
CAVIN1, BRS3, DLX3, AP5S1, CASS4, ACKR2, HDAC8, SRXN1, DEPP1, TLX2, COL5A3, TRDMT1, ADI1, NDUFAF8, MFSD2B, POLR3A, TMEM220, GPS2, KDM5D, LRRC52, ZNF438, KIF13B, MAGEA10, EPM2A, TMEM71,
EFS, GNG11, MSTN, CCNT1, DIS3L2, SLC6A12, CWF19L2, YWHAH, VPS37C, SORBS3, LPAR5, SLAIN1, EXOC5, MRPL17, SLC25A41, SLC43A1, MRPS24, RXFP4, HIGD1A, NRARP, CNTD1, UGP2, SCARB2, GRIN3B, MSR1,
AKR1E2, ABHD5, CPED1, TXNIP, OR9A2, OGFOD3, TMEM208, YIPF6, IL17RB, ARPC1B, BFAR, GUCA2A, PCED1B, PHF7, LRRC32, DOCK5, ELOC, DBT, ABHD11, CLDN5, RAD51D, ILK, VNN1, ZMAT3, SIN3B,
ATP1A4, CFAP58, CAPN3, CHST14, TAS2R31, PDGFRB, CP, ZBTB26, NOTCH3, SPACA1, SORD, PRDM11, MAP2K6, TBXA2R, PHF21B, SLC25A30, AKAP8, TGS1, WBP4, CCDC38, MAG, MSN, TYMP, BATF3, FRRS1,
ECRG4, DNAJC3, JUND, PTGDS, DLX2, ADGRF2P, NDUFA7, ACY3, LIFR, TMEM205, CDO1, CAB39L, CDC25A, SMS, BORCS7, NOX1, FSAF1, FMO4, SLC44A3, MOBP, ALDH7A1, YIPF7, BAMBI, PROKR2, CREB3L2,
SLC44A4, ATP6V0E2, SALL2, USP53, SFRP2, DHCR7, SCNN1B, ASPDH, ADCK5, LDLRAP1, ZNF595, SNX22, CRBN, NSL1, TEKT5, CACUL1, ADCY7, UBE2F, ZGRF1, HOXD9, PLIN2, ZNF580, WFIKKN2, CD22, AZIN2,
NAAA, HSPA12B, CA2, SDHA, KLF3, CELA1, ICAM2, RPS12, ACTN1, PNPLA1, KCNQ4, POLR1H, TMEM72, ACER2, PDLIM2, DTNA, TLCD4, SLC36A3, AGTR1, MMP9, SLC9B2, WIPF1, FAP, NKAPL, TMCC3,
CSNK2B, POLR1G, IP6K3, TCAIM, LAG3, SVBP, MIER2, GABRP, TEX55, PAPSS2, SRCAP, VSIG4, MELTF, C12orf71, LEO1, NKG7, LRRK1, AMPD2, CAND2, CNOT10, SCLY, MAPK14, F8, CLDN10, UBXN10,
ENAM, IGF2BP1, SUN5, EPCAM, RNF135, NRM, GSDME, AP4B1, DHRS11, LAPTM4A, MYH4, NUAK2, GJC3, ZNF467, ZNF622, IDNK, ST3GAL3, ABHD4, CST9L, ITGB3, EIF2AK3, OSBPL7, NID2, CDC50B, HSD17B13,
KRT75, SLC35F5, IGSF23, PTPRB, MPDU1, FIRRM, LYSET, DAD1, ATL3, WDR38, ACTA1, TAF6, JARID2, BCAT1, FBLN1, ANXA2, PDS5B, ACTL7A, TMEM54, EEF2KMT, ENTREP2, BCS1L, PLA2G2C, CENPB, SUSD6,
BCAP31, TBC1D15, SLC25A26, APOE, ABCB8, ZNF551, MSC, GMNN, FOXO1, RNF207, KCNE2, OSBPL1A, PCDHGA2, FHL5, MAVS, CCL4, CCR3, NHERF4, FAM120A, NOL11, MPL, KAT2B, TIMM10B, WDR43, TICAM1,
STMN4, SYCE2, PLXNC1, CXCR5, BMP2K, COL9A3, TNS2, ARHGAP44, RDM1, CDKN3, DOCK11, RBCK1, ZFP36, ANAPC16, BCL7C, NSMCE1, LKAAEAR1, TP53RK, MPP7, PIGG, ARHGEF19, NR2E3, PRAM1, TBX20, BCL2L2,
FANCD2, LYZL1, TXNL4B, MAP7D3, ZNF317, RAB13, KL, ARHGDIG, ITIH5, PHLDB1, SERPINH1, LXN, ZC3H6, TRIM6, HOXB6, TRIM63, ZMYND19, RTN2, TMPRSS11F, ALOX12, PKN3, SORBS1, CACNA1S, ZNF174, CSF1,
VCAM1, ALDH16A1, KDM4B, RBSN, RPAP2, CSRP1, NHEJ1, GCKR, EDEM2, PRPF8, PTH1R, GAST, C19orf25, MED27, LRP6, KIAA1614, BSPRY, FGFRL1, USP36, MED12, TOR1AIP1, C5orf34, SPATA16, RNF151, BARD1,
USP39, ITGA9, STAG3, H2BC4, C8orf33, TMEM232, ANXA10, REN, FFAR4, RPA3, COL1A2, AEBP1, PLPP7, FZD5, OCA2, SLC16A11, GJA8, LVRN, COMMD8, TREML2, PARP14, SFTPD, CXCR1, MRPL13, ESCO2,
FBXW10, SLC13A4, RIBC1, COX7A1, CCDC117, CD8B, PLCD4, RLBP1, TULP1, CHGA, ZNF385A, PARP4, ZBTB40, SH3BP1, FGD2, CRYBG2, KRT82, CD248, IGF2, DAB2IP, ZDHHC6, ELP4, SALL3, LRRC8E, IQGAP3,
ILKAP, GJB3, SYN3, TPCN2, EGFL7, HNRNPA2B1, JHY, PLEKHG2, H2BC7, GMPR2, RFK, FSTL1, HSP90AB1, SETD2, TMEM63A, HBP1, RBMX, CHRNA10, IL38, SIRT2
